regulation of tubulin deacetylation (GO:0090043)
Mus musculus, miEAA, GO Annotations indirect mature

microRNAs (30):
mmu-miR-1264-3p, mmu-miR-129-5p, mmu-miR-132-3p, mmu-miR-149-5p, mmu-miR-15a-5p, mmu-miR-17-5p, mmu-miR-1897-5p, mmu-miR-20a-5p, mmu-miR-22-3p, mmu-miR-26a-5p, mmu-miR-3062-5p, mmu-miR-3110-5p, mmu-miR-320-3p, mmu-miR-324-3p, mmu-miR-340-5p, mmu-miR-344d-3p, mmu-miR-344e-3p, mmu-miR-410-3p, mmu-miR-425-5p, mmu-miR-466b-3p, mmu-miR-466c-3p, mmu-miR-466p-3p, mmu-miR-489-3p, mmu-miR-5098, mmu-miR-5116,
mmu-miR-5125, mmu-miR-590-3p, mmu-miR-7b-5p, mmu-miR-878-3p, mmu-miR-9-5p
